negative regulation of nucleotide-binding oligomerization domain containing 2 signaling pathway
Sus scrofa, Gene Ontology annotations

Any process that stops, prevents, or reduces the frequency, rate, or extent of the nucleotide-binding oligomerization domain containing 2 (NOD2) pathway.

Identifier: GO:0070433
Synonyms: negative regulation of NOD2 signaling pathway; negative regulation of nucleotide-binding oligomerization domain containing 2 signalling pathway
Parent terms: is a negative regulation of nucleotide-binding domain, leucine rich repeat containing receptor signaling pathway; is a regulation of nucleotide-binding oligomerization domain containing 2 signaling pathway
Regulates: negatively regulates nucleotide-binding oligomerization domain containing 2 signaling pathway
Aspect: biological process
Evidence codes: IEA electronic annotation

Genes annotated directly: involved in, IEA (4):
- ERBIN (erbb2 interacting protein)
- PTPN22 (protein tyrosine phosphatase non-receptor type 22)
- TNFAIP3 (TNF alpha induced protein 3)
- ZNRF4 (zinc and ring finger 4)
